Fc-gamma receptor III complex
Macaca mulatta, Gene Ontology annotations

A protein complex composed of an Fc-gamma RIII alpha chain and an Fc-epsilon RI gamma chain dimer with or without an Fc-epsilon RI beta chain and additional signaling components. The complex functions primarily as an activating receptor for IgG.

Identifier: GO:0033001
Synonyms: FcgRIII complex
Parent terms: is a Fc receptor complex
Aspect: cellular component
Evidence codes: IBA biological aspect of ancestor; IEA electronic annotation

Genes annotated directly (1):
- FCER1G (Fc epsilon receptor Ig): part of, IBA; IEA
